microRNA set: type I transforming growth factor beta receptor binding (GO:0034713)
Species: Rattus norvegicus
Database: miEAA, GO Annotations indirect mature

microRNAs (2):
- rno-miR-21-5p
- rno-miR-208a-3p
